ZNF781 (zinc finger protein 781 (pseudogene))
Homo sapiens, ChEA3 tissue library, retina

Content: genes co-expressed with the factor in samples of this tissue

Co-expressed genes (300):
MBTD1, ZNF260, ZMAT1, ZNF738, DPY19L3, ZNF491, GOLGA6L9, ZNF833P, PAXBP1, RP5-981L23.2, ZNF397, ZNF154, NREP, ZNF711, YPEL1, LUC7L3, TTC3, ZNF627, ZNF776, H3-3A, ARK2C, ZNF253, ZIC3, KIAA0408, DDX17,
SPIN3, ZNF606, ZFP30, MYEF2, HMGN1, THOC1, GTF2IP4, CECR2, HNRNPA3, ZNF532, MMD, CEP95, ZNF551, VEZF1, WSB1, ZNF559, PAFAH1B1, ZNF146, POLI, ZIK1, HNRNPDL, UBXN7, SMIM17, CLK1, TRAPPC13P1,
CNOT6, DACH1, PNISR, ZNF180, ZNF737, TIA1, PCDH19, MSL1, SEMA6D, ZNF594, RP11-242D8.2, ZNF302, BNIP3P9, ZBTB26, PRKAR2B, CARD8, ZNF550, ZNF763, ZNF211, ZNF22, NOL4, GABPB1, GSE1, CGGBP1, RP4-669P10.19,
ZNF443, C2CD5, CH17-258A22.4, ZNF559-ZNF177, LRRC37B, ZNF708, ZNF84, RBM25, ZKSCAN2, DCTN4, SLC25A36, MSI2, KMT5B, GTF2IP1, EIF4G2, CXXC4, OFD1, ZNF682, TMEM121B, DMTF1, ZNF420, PAK5, TRMT13, PHF10, ZNF417,
SRSF5, ZNF528, CTC-325H20.7, INSM1, HNRNPA2B1, RBMX, OGA, NUDT11, RRN3P1, ULK2, VASH2, RPAIN, HNRNPK, SMAD4, CCNT2, ZNF610, RNF38, RP11-835E18.4, RBM6, GTF2I, ZBED5, KLHL7, NINL, TRA2A, ZNF24,
CCP110, CBX1, WDR48, VN1R108P, TCP11X2, GPM6A, NR2C1, ARGLU1, SMARCE1, ZSCAN9, SRSF11, TARDBP, PHC1, SEZ6L, ZNF112, RBM8A, ZNF512, RTL5, PIAS1, PRPF39, HNRNPH3, ZNF83, ZFP1, CCDC82, CHRNB4,
IREB2, ZNF607, ZNF117, SENP7, C9orf72, TSTD2, RCOR3, CASD1, SRSF6, ZCCHC18, SS18L1, POGZ, SF3B1, WDR19, ZNF134, MATR3, RSRC2, GDPD1, MAPK8, ZSCAN29, ZSCAN26, RBM39, DACH2, SLC7A3, ZNF404,
ZNF254, DNALI1, SKA2, SLC25A27, YTHDC1, DLG3, EIF4A2, ZNF337, SCML2P2, PUM2, ANP32A, MEX3A, TCF12, GLCCI1, DDX5, SRSF10, PRPSAP2, SRRM4, CCDC112, NEXMIF, RAB11FIP1P1, CTDSPL2, ZNF286A, RAD21, MTERF2,
LUC7L, CDH20, C14orf39, SUGP2, USPL1, FNBP1L, ADAMTS18, RHOT1, KIDINS220, ZNF227, NUDT21, ZSCAN2, EPM2AIP1, ZNF664, TTC14, MTMR4, PRP4K, SECISBP2, STMN1, CDK5R1, CCNG2, MAGEE2, RNPC3, PARP6, TCAF1,
HNRNPH1, ZNF266, AASDHPPT, DNAAF9, MEAF6, SFPQ, TRIM24, DNMT3B, NXF2B, RP11-437B10.1, FBXO11, ZNF461, RP11-266L9.6, RP11-420K14.2, ZNF300, EPC1, TCEAL7, ZNF43, ZNF334, ZNF558, TEX14BP, BCLAF1, TP53BP1, RBM5, SPIN1,
SON, EML1, NSD3, CTD-3018O17.5, DCAF7, AC074141.3, ZC2HC1A, INTS6L, ZNF841, CTD-2542C24.3, GPRASP3, RP11-141C7.3, TTLL9, CD24, MAGOH2P, LZTFL1, AC006116.22, ZNF586, SUPT20H, ATAT1, COIL, CCDC14, KDM3A, RBM26, CTPS2,
RHBDL3, BACH2, CASC3, TMTC4, SUPT7L, NOVA2, HSDL1, FAN1, ANAPC4, C21orf91, RBPJ, RFPL3S, OLIG2, IPO5P1, ZIC5, SESTD1, CREBZF, RBBP6, MIB1, RPL22, ASXL3, TRIM52, PAK3, ZNF20, NCAM1
